# MP:0002450 abnormal lymph organ development

Organism: Mus musculus
Source: Enrichr library MGI Mammalian Phenotype 2017
Set type: genes associated with a phenotype

Genes (9):
Adm, Calcrl, Cbfb, Egln1, Lta, Nprl3, Ramp2, Rorc, Runx1
